Organism: Homo sapiens
Source: ChEA3 tissue library, brain
Content: genes co-expressed with the factor in samples of this tissue

Co-expressed genes (300):
NUTM2F KIF21B VCX3A SBK1 GFRA3 MARCHF4 ISLR2 MGAM AUTS2 AC114755.3 SLC16A14 CENPQ DPYSL3 IGSF3 NXPH4 GRIN2D CACNG4 CAMSAP3 EPHA5 TUBB2A PLPPR3 CELF3 DACT1 TTYH3 RPL18AP14
ARHGAP33 ZAN CHD3 CDK5R1 CACNA1H ZSWIM9 TUBB2B RP3-422G23.4 SEZ6 CELF6 CRMP1 IGLON5 EFNA2 PTPRS DPYSL5 BASP1 SEPTIN3 EBLN2 FOXG1 FAM171A2 TUBB3 SLA PODXL2 ST8SIA2 PAK5
H1-0 SEMA6C RP4-592A1.2 SRC RP11-98D18.7 TNRC18 DISP3 MAZ SOCS7 GPRIN1 MAGED4B NAA15 GRAMD1A CPT1B FSCN1 PRRC2B SCAPER LRRC61 B4GALNT4 STRN4 RAC3 CBARP SREBF2 DCHS1 MANEAL
GPR45 NEUROG3 MAGED4 TBR1 APC2 PLPPR2 EMX1 LRRC4B PRRT4 AC006461.2 GNG2 GPSM1 GPC2 EEF2 NCAM1 NNAT CBFA2T3 L1CAM LMNTD2 CSNK2A3 AGRN SDC3 ABCC4 SMPD3 CELSR3
NOVA2 VANGL2 KLK15 PRRC2A ZMIZ1 TMEM132A RP4-659I19.1 MAST2 NEUROD6 ASIC1 NSG2 IGHV3-38 GRIK5 PCMTD1P7 ADCK5 PCDHGB6 BAG6 TUBB NYNRIN GS1-259H13.7 RP11-713P14.1 CSNK1E DBN1 MYO5B CARMIL3
CELF5 RP4-539M6.18 ATXN2L ADAMTS10 ITGA2B UBA1 MAPT HEY1 NT5DC4 RAI1 GRHL1 C2orf69P1 OPTC LRFN4 SLC35E2B CMIP FARP1 GOLGA2P7 IGHEP2 HCN3 DAPK1 TMEM121B DNAJB5 TLCD3B CICP9
MN1 GSE1 ARX GPR173 MICAL1 HDAC5 BCL11B RCAN3 INA ZFTA MATCAP1 EIF4G2 CNIH2 PLXNA3 TUBA1A NSG1 GDAP1L1 FAM8A2P NLGN2 DGKD XPR1 SYNE2 YWHAQ SEC16A ATAT1
HDAC10 RALGPS1 AL034550.1 LBH KDM6B PRR36 CPSF1 MAP6 CDH24 SLIT1 WDR6 H1-10 DHX38 TRIM67 DMPK MMP15 IRF2BP2 MOCS1P1 CNTFR ATN1 NEUROG2 FXYD6 ZCCHC12 MARCKSL1 MKRN1
LHX2 ZFPM2 MSL1 THSD7A ACTL6B WDR82 ZMIZ2 OR11H7 NKAIN1 ARR3 WASHC1 VSTM2L PRR12 RBFOX2 WDR86 SEMA3F PLXNB2 AC010150.1 DUSP8 ANO8 ADGRL1 MYT1 RUNX1T1 PLXNA1 SCRT2
MAST1 SH3BP2 RTL6 VAT1 LRRC55 TBC1D16 RP11-552E4.2 NYAP1 DCAF15 MVB12B FASN TRIM28 MYT1L GDPD5 KCNH2 CTNND1 AFAP1 MSANTD1 FGD1 FCF1P7 THUMPD1P1 CACNG7 DOT1L SF3A2 DDR1
RP11-153M3.1 ATCAY GPC1 RP11-435I10.5 C2CD4C CTSE SELENON DLG5 NFIA CT62 PRKCSH SSBP3 PCDHB7 MED24 GRIA1 NOL4L ZNF76 FBXL19 GNAZ CLVS1 MGRN1 AFDN C1QL4 EBF4 FBXL21P
GIGYF1 ZSWIM8 MEGF8 CELSR1 DUSP4 WDR5B FXNP2 ZBTB18 RPS27P16 SLC34A1 RUSF1 VASH1 TSSK5P OLFM2 EVL DTX1 PTP4A1 BP-2168N6.1 BHLHE22 GLUD1P4 AP2B1 GNRH1 FNDC5 LDB1 RP11-589N15.1

Transcription factor: FOXO6 (forkhead box O6)
